increased retroperitoneal fat pad weight
Rattus norvegicus, Rat Genome Database, Mammalian Phenotype annotations

greater than average weight of the encapsulated adipose tissue found on the dorsal side of the peritoneum

Identifier: MP:0009304
Synonyms: increased retroperitoneal fat depot weight
Parent terms: is a abnormal retroperitoneal fat pad morphology

Genes whose perturbation gives this phenotype (4):
- Krtcap3 (keratinocyte associated protein 3): PMID:36212147
- Prlhr (prolactin releasing hormone receptor): PMID:29193816
- Adcy3 (adenylate cyclase 3): PMID:40492272; PMID:39632398
- Lepr (leptin receptor): PMID:9843879; PMID:20159938
